Gene set: GOBP_REGULATION_OF_MODIFICATION_OF_SYNAPTIC_STRUCTURE
Species: Mus musculus
Database: MSigDB 2026.2.Mm, GO biological process
Description: regulation of modification of synaptic structure
Exact source: GO:1905244

Members (38):
Abl1 Agap1 Amot Ank3 Baiap2 Camkv Cap2 Cd44 Cdc42 Chmp2b Cln3 Cttnbp2 Cyfip1 Dip2a Egln1 Epha4 Gsk3b Itsn1 Kalrn Kif5b Limk1 Marcks Mrtfa Mrtfb Myh10
Myo5b Nf1 Pdxp Phactr1 Prmt8 Ptk2 Rapgef2 Rhoa Rhob Strn Strn4 Tiam1 Zdhhc17
